histone H3K4 demethylase activity
Sus scrofa, Gene Ontology annotations

Catalysis of the removal of a methyl group from a modified lysine residue at position 4 of the histone H3 protein.

Identifier: GO:0032453
Synonyms: histone demethylase activity (H3-K4 specific); histone demethylase activity (H3K4-specific); histone H3-K4 demethylase activity; histone H3-methyl-lysine-4 demethylase activity
Parent terms: is a histone H3 demethylase activity
Child terms with annotated genes: histone H3K4me/H3K4me2/H3K4me3 demethylase activity (5); FAD-dependent H3K4me/H3K4me3 demethylase activity (2)
Aspect: molecular function
Evidence codes: IBA biological aspect of ancestor; IEA electronic annotation

Genes annotated directly (1):
- RIOX1 (ribosomal oxygenase 1): enables, IBA

Genes annotated directly: enables, IEA (6):
KDM5B, KDM1B, KDM1A, KDM5C, KDM5D, KDM5A
